Phenotype: abnormal lens development
Species: Rattus norvegicus
Database: Rat Genome Database, Mammalian Phenotype annotations
Description: aberrant formation of the transparent structure of the eye responsible for focusing light rays
Identifier: MP:0005545
Parent terms: is a abnormal eye development; is a abnormal lens morphology

Genes whose perturbation gives this phenotype (1):
- Gja8 (gap junction protein, alpha 8): PMID:18470322
